GO term: retina homeostasis
Species: Xenopus tropicalis
Database: Gene Ontology annotations
Description: A tissue homeostatic process involved in the maintenance of an internal equilibrium within the retina of the eye, including control of cellular proliferation and death and control of metabolic function.
Identifier: GO:0001895
Parent terms: is a tissue homeostasis
Child terms with annotated genes: photoreceptor cell maintenance (6)
Aspect: biological process
Evidence codes: IBA biological aspect of ancestor; IEA electronic annotation

Genes annotated directly (2):
- cngb1 (cyclic nucleotide gated channel beta 1): involved in, IBA
- bbs1 (Bardet-Biedl syndrome 1): acts upstream of or within, IEA

Further genes annotated to more specific terms (6):
- bbs12 (Bardet-Biedl syndrome 12)
- LOC100493599 (spermatogenesis-associated protein 7 homolog)
- nxnl1 (nucleoredoxin like 1)
- nxnl2 (nucleoredoxin like 2)
- rp1l1 (retinitis pigmentosa 1 like 1)
- spata7 (spermatogenesis associated 7)
